Structure: intervillus pockets
Species: Danio rerio
Database: Alliance of Genome Resources curated wild-type expression
Description: A portion of tissue formed between the base of the intestinal villi that is part of the intestinal epithelium where intestinal stem cells are located.  In the intestine no crypts are present, but, the regions between the villi, the intervillus pockets, have a crypt-like function. Cells are produced in the intervillus pockets and  shed from the villus tips.
Identifier: ZFA:0005256
Parent terms: is a anatomical entity; is a portion of tissue; part of intestinal epithelium
Aspect: zebrafish anatomy

Genes expressed here (5):
- axin2 (axin 2 (conductin, axil)): (Adult, RNA in situ) PMID:16439994
- irx1a (iroquois homeobox 1a): (Adult, RNA in situ) PMID:31450023
- irx1b (iroquois homeobox 1b): (Adult, RNA in situ) PMID:31450023
- myca (MYC proto-oncogene, bHLH transcription factor a): (Adult, RNA in situ) PMID:16439994
- prmt1 (protein arginine methyltransferase 1): (Adult, RNA in situ) PMID:20872846
